GO term: ABC-type iron-sulfur cluster transporter activity
Species: Schizosaccharomyces pombe
Database: Gene Ontology annotations
Description: Catalysis of the reaction: ATP + H2O + iron-sulfur cluster(in) = ADP + phosphate + iron-sulfur cluster(out).
Identifier: GO:0140481
Synonyms: ATPase-coupled Fe-S cluster transmembrane transporter activity
Parent terms: is a ABC-type transporter activity
Aspect: molecular function
Evidence codes: TAS traceable author statement

Genes annotated directly (1):
- atm1 (ABC family Fe transporter Atm1): enables, TAS (part of iron-sulfur cluster export from the mitochondrion) PMID:31040179
